microRNA set: Hcfc1
Species: Mus musculus
Database: miEAA, TransmiR Transcription factors precursor

microRNAs (422):
mmu-let-7f-2, mmu-let-7g, mmu-mir-101b, mmu-mir-101c, mmu-mir-103-1, mmu-mir-103-2, mmu-mir-106b, mmu-mir-1198, mmu-mir-12178, mmu-mir-12180, mmu-mir-12185, mmu-mir-12186, mmu-mir-12187, mmu-mir-12188, mmu-mir-12191, mmu-mir-12192, mmu-mir-12193, mmu-mir-12197, mmu-mir-12201, mmu-mir-12202, mmu-mir-1271, mmu-mir-128-1, mmu-mir-1291, mmu-mir-1306, mmu-mir-130b,
mmu-mir-140, mmu-mir-142a, mmu-mir-146b, mmu-mir-148a, mmu-mir-148b, mmu-mir-151, mmu-mir-15a, mmu-mir-15b, mmu-mir-16-1, mmu-mir-16-2, mmu-mir-17, mmu-mir-1839, mmu-mir-1843b, mmu-mir-185, mmu-mir-186, mmu-mir-188, mmu-mir-1892, mmu-mir-1893, mmu-mir-1894, mmu-mir-1896, mmu-mir-1898, mmu-mir-18a, mmu-mir-191, mmu-mir-1929, mmu-mir-1930,
mmu-mir-1931, mmu-mir-1933, mmu-mir-1934, mmu-mir-1938, mmu-mir-1943, mmu-mir-1945, mmu-mir-1946b, mmu-mir-1947, mmu-mir-1949, mmu-mir-1950, mmu-mir-1951, mmu-mir-1955, mmu-mir-1956, mmu-mir-1958, mmu-mir-1960, mmu-mir-1964, mmu-mir-1967, mmu-mir-1970b, mmu-mir-1970c, mmu-mir-1981, mmu-mir-1982, mmu-mir-19a, mmu-mir-19b-1, mmu-mir-1b, mmu-mir-207,
mmu-mir-20a, mmu-mir-210, mmu-mir-219a-1, mmu-mir-219c, mmu-mir-21a, mmu-mir-22, mmu-mir-23a, mmu-mir-23b, mmu-mir-24-1, mmu-mir-24-2, mmu-mir-25, mmu-mir-26b, mmu-mir-27a, mmu-mir-27b, mmu-mir-2861, mmu-mir-28c, mmu-mir-301a, mmu-mir-301b, mmu-mir-3057, mmu-mir-3060, mmu-mir-3062, mmu-mir-3064, mmu-mir-3066, mmu-mir-3068, mmu-mir-3069,
mmu-mir-3075, mmu-mir-3077, mmu-mir-3082, mmu-mir-3083b, mmu-mir-3084-1, mmu-mir-3084-2, mmu-mir-3086, mmu-mir-3087, mmu-mir-3088, mmu-mir-3091, mmu-mir-3094, mmu-mir-3098, mmu-mir-30c-1, mmu-mir-30e, mmu-mir-3101, mmu-mir-3103, mmu-mir-3112, mmu-mir-3113, mmu-mir-32, mmu-mir-320, mmu-mir-324, mmu-mir-326, mmu-mir-33, mmu-mir-330, mmu-mir-331,
mmu-mir-339, mmu-mir-340, mmu-mir-343, mmu-mir-345, mmu-mir-3473a, mmu-mir-3473d, mmu-mir-3473e, mmu-mir-3473g, mmu-mir-3474, mmu-mir-3535, mmu-mir-3569, mmu-mir-3572, mmu-mir-361, mmu-mir-3618, mmu-mir-362, mmu-mir-3620, mmu-mir-3960, mmu-mir-3971, mmu-mir-423, mmu-mir-425, mmu-mir-484, mmu-mir-486a, mmu-mir-491, mmu-mir-497b, mmu-mir-500,
mmu-mir-501, mmu-mir-505, mmu-mir-5100, mmu-mir-5104b, mmu-mir-5113, mmu-mir-5114, mmu-mir-5116, mmu-mir-5121, mmu-mir-5122, mmu-mir-5123, mmu-mir-5125, mmu-mir-5131, mmu-mir-5132, mmu-mir-5133, mmu-mir-5134, mmu-mir-5135, mmu-mir-5136, mmu-mir-532, mmu-mir-5615-1, mmu-mir-5618, mmu-mir-5619, mmu-mir-5620, mmu-mir-5621, mmu-mir-5622, mmu-mir-5623,
mmu-mir-5625, mmu-mir-5627, mmu-mir-6236, mmu-mir-6345, mmu-mir-6359, mmu-mir-6371, mmu-mir-6376, mmu-mir-6399, mmu-mir-6400, mmu-mir-6407, mmu-mir-6418, mmu-mir-6516, mmu-mir-6537, mmu-mir-6541, mmu-mir-6546, mmu-mir-664, mmu-mir-671, mmu-mir-6769b, mmu-mir-677, mmu-mir-678, mmu-mir-686, mmu-mir-687, mmu-mir-688, mmu-mir-6897, mmu-mir-6898,
mmu-mir-6900, mmu-mir-6902, mmu-mir-6903, mmu-mir-6904, mmu-mir-6905, mmu-mir-6907, mmu-mir-6908, mmu-mir-6910, mmu-mir-6911, mmu-mir-6912, mmu-mir-6913, mmu-mir-6916, mmu-mir-6918, mmu-mir-6919, mmu-mir-692-1, mmu-mir-6920, mmu-mir-6921, mmu-mir-6922, mmu-mir-6924, mmu-mir-6925, mmu-mir-6926, mmu-mir-6927, mmu-mir-6928, mmu-mir-6929, mmu-mir-693,
mmu-mir-6930, mmu-mir-6931, mmu-mir-6932, mmu-mir-6933, mmu-mir-6935, mmu-mir-6936, mmu-mir-6938, mmu-mir-6939, mmu-mir-694, mmu-mir-6940, mmu-mir-6942, mmu-mir-6943, mmu-mir-6946, mmu-mir-6947, mmu-mir-6948, mmu-mir-695, mmu-mir-6951, mmu-mir-6952, mmu-mir-6953, mmu-mir-6954, mmu-mir-6955, mmu-mir-6956, mmu-mir-6958, mmu-mir-6959, mmu-mir-6960,
mmu-mir-6961, mmu-mir-6962, mmu-mir-6964, mmu-mir-6965, mmu-mir-6966, mmu-mir-6967-1, mmu-mir-6967-2, mmu-mir-697, mmu-mir-6970, mmu-mir-6971, mmu-mir-6975, mmu-mir-6976, mmu-mir-6977, mmu-mir-6979, mmu-mir-698, mmu-mir-6980, mmu-mir-6981, mmu-mir-6984, mmu-mir-6985, mmu-mir-6986, mmu-mir-6987, mmu-mir-6988, mmu-mir-6989, mmu-mir-6990, mmu-mir-6991,
mmu-mir-6992, mmu-mir-6993, mmu-mir-6994, mmu-mir-6997, mmu-mir-6998, mmu-mir-6999, mmu-mir-7002, mmu-mir-7003, mmu-mir-7006, mmu-mir-7008, mmu-mir-7009, mmu-mir-7011, mmu-mir-7012, mmu-mir-7013, mmu-mir-7015, mmu-mir-7016, mmu-mir-7017, mmu-mir-7019, mmu-mir-702, mmu-mir-7020, mmu-mir-7021, mmu-mir-7022, mmu-mir-7023, mmu-mir-7024, mmu-mir-7026,
mmu-mir-7027, mmu-mir-7028, mmu-mir-7029, mmu-mir-7030, mmu-mir-7033, mmu-mir-7034, mmu-mir-7035, mmu-mir-7036a, mmu-mir-7036b, mmu-mir-7037, mmu-mir-7038, mmu-mir-704, mmu-mir-7042, mmu-mir-7043, mmu-mir-7045, mmu-mir-7046, mmu-mir-7048, mmu-mir-7049, mmu-mir-7051, mmu-mir-7052, mmu-mir-7053, mmu-mir-7054, mmu-mir-7055, mmu-mir-7059, mmu-mir-706,
mmu-mir-7061, mmu-mir-7063, mmu-mir-7064, mmu-mir-7065, mmu-mir-7067, mmu-mir-7068, mmu-mir-7069, mmu-mir-707, mmu-mir-7070, mmu-mir-7071, mmu-mir-7073, mmu-mir-7075, mmu-mir-7079, mmu-mir-7081, mmu-mir-7082, mmu-mir-7084, mmu-mir-7085, mmu-mir-7087, mmu-mir-7088, mmu-mir-7089, mmu-mir-709, mmu-mir-7090, mmu-mir-7091, mmu-mir-7092, mmu-mir-7115,
mmu-mir-7116, mmu-mir-7119, mmu-mir-713, mmu-mir-718, mmu-mir-719, mmu-mir-721, mmu-mir-7219, mmu-mir-7225, mmu-mir-7227, mmu-mir-7231, mmu-mir-7235, mmu-mir-7236, mmu-mir-7237, mmu-mir-744, mmu-mir-7578, mmu-mir-760, mmu-mir-761, mmu-mir-762, mmu-mir-7646, mmu-mir-7647, mmu-mir-7648, mmu-mir-7650, mmu-mir-7651, mmu-mir-7654, mmu-mir-7655,
mmu-mir-7658, mmu-mir-7661, mmu-mir-7663, mmu-mir-7665, mmu-mir-7666, mmu-mir-7667, mmu-mir-7668, mmu-mir-7669, mmu-mir-7670, mmu-mir-7671, mmu-mir-7672, mmu-mir-7674, mmu-mir-7675, mmu-mir-7677, mmu-mir-7682, mmu-mir-7683, mmu-mir-7687, mmu-mir-7a-1, mmu-mir-7b, mmu-mir-8092, mmu-mir-8093, mmu-mir-8094, mmu-mir-8096, mmu-mir-8097, mmu-mir-8098,
mmu-mir-8099-1, mmu-mir-8101, mmu-mir-8102, mmu-mir-8103, mmu-mir-8105, mmu-mir-8107, mmu-mir-8108, mmu-mir-8111, mmu-mir-8112, mmu-mir-8114, mmu-mir-8115, mmu-mir-8116, mmu-mir-8118, mmu-mir-872, mmu-mir-877, mmu-mir-9-2, mmu-mir-92a-1, mmu-mir-92b, mmu-mir-93, mmu-mir-935, mmu-mir-9769, mmu-mir-98
